Gene set: Kringle, conserved site
Species: Homo sapiens
Database: Harmonizome dataset InterPro Predicted Protein Domain Annotations
Link: https://www.ebi.ac.uk/interpro/entry/IPR018056
Set type: protein domain
Association: protein-protein domain associations by sequence similarity to domain signatures
Measurement: association by computational motif search

Genes (16):
PIK3IP1, ROR1, HGFAC, KREMEN2, HABP2, F12, HGF, KREMEN1, PRSS12, MST1, MST1L, PLAT, PLG, F2, ROR2, PLAU
